Organism: Homo sapiens
Source: Enrichr library DisGeNET
Set type: genes associated with a disease
Resource: https://www.disgenet.org

Genes (19):
BAX, CDKN2A, CLDN7, CRYGD, EFNB1, GATA5, ING5, IPO13, LLGL2, NQO1, ODC1, PTTG1, SIX1, SMOX, TFF1, TFF2, TGFB1, TP53, VIM

Gene set: Gastric dysplasia
